Organism: Homo sapiens
Source: ChEA3 tissue library, other lower GI
Content: genes co-expressed with the factor in samples of this tissue

Co-expressed genes (300):
GPBP1 DCLRE1A RBM27 UBA6 SMARCAD1 SAMTOR AGPS SENP6 LEMD3 RAP2A RBM26 ZNF24 TMEM168 NHLRC2 RCHY1 USP33 DCUN1D1 PTAR1 INTS6L BCLAF1 LTN1 ZNF654 ZNF12 SMAD4 KLHL28
LRRC40 STAG2 ZNF180 FBXO3 LNPEP ZBTB41 SLC25A46 DHX15 WDR36 G3BP1 UBE3A PKN2 SCYL2 HNRNPLL PPIP5K2 RASA2 MAP3K2 HECTD2 ZDHHC17 XPO4 SNX13 CASD1 SMARCA5 GNPDA2 HS2ST1
ELMOD2 YOD1 TRAPPC13 MIB1 GPR180 NAA30 CAND1 MAP3K7 ARL5B ZNF644 DNA2 IREB2 GABPA MANEA ATP7A PTBP2 ZNF354C CAPN7 FBXO11 BRWD3 SP3 MARCHF7 YTHDC2 ZBTB33 TBL1XR1
FBXO30 PRKCI MATR3 ACAP2 CACUL1 XPO1 ZBTB44 TNPO1 YES1 SPAST TRAPPC8 ARL5A TRMT1L ZNF780B KTN1 HAUS6 ZFAND4 PIK3CA PPM1A NEDD1 ZFP1 NUFIP2 DZIP3 NUP58 CCNT1
SMIM13 CNOT7 CHUK PDIK1L TASOR FAR1 BNIP2 CHD1 MBTD1 GEN1 APPL1 DDHD2 NUP50 FUBP1 HCFC2 SNX14 SOS1 ZNF17 ZNF700 TAF5 RANBP6 ZC3H11A FOXN2 OPA1 CCNJ
TOP2B TMEM106B LATS1 GUF1 ZFP62 POLR2B STXBP3 STRN CNOT6 PIK3C2A BIRC2 CPSF6 AGL PPP4R3B ZNF300 ZNF33A PRPF40A FEM1B CHML IMPACT RNF139 TOPBP1 ZDHHC21 SOCS4 EFCAB7
SLC35A5 FNBP1L PAXBP1 PJA2 TENT2 DDX6 BRAF RABGGTB NUP54 TAS2R14 TBC1D12 KLHL9 DIS3 TBK1 ZNF770 SEPTIN7 ATAD1 ETNK1 ATF2 CHIC1 ZNF112 ARPP19 DNAJB14 AQR PDS5A
RB1CC1 MED13 TAS2R20 PTBP3 PAIP1 EDEM3 MTX3 UBE4A RB1 ARHGAP12 BTBD1 ABCE1 PPP1R12A SLC30A9 VPS54 ETAA1 SLC25A36 INTS2 MSL2 ZBTB11 PRPF39 RCBTB2 RAD21 RC3H1 SCAF11
SLC25A24 TRIM33 FEZ2 SCFD1 EPM2AIP1 UBXN7 ABHD13 DCAF16 CEP120 SLC25A40 MFSD8 FBXL3 CSDE1 TRPM7 DPP8 TRIM23 CGGBP1 ZZZ3 STT3B ATP11C FAM76B LIN9 LIN54 EPC2 MED23
HACE1 C2CD5 POT1 DLG1 SLC35F5 CD47 OSBPL8 TPP2 IPO7 G2E3 RHOT1 MAPK8 INTS8 MSH2 EXOC5 TBCEL RIOK2 ZNF148 KIF5B CMTR2 N4BP2L2 RNF138 ZNF655 ARHGAP42 ITCH
DCUN1D4 GPD2 ZMYM1 MIER3 APAF1 PLEKHA8 ZNF25 NRAS ASF1A DMTF1 RPE MICU2 APPBP2 ZNG1A PAN3 CARNMT1 PPP4R3A FAM8A1 CRBN PGAP1 SMAD5 PHC3 LAMTOR3 ZNF711 CERT1
BROX UBA5 TOMM70 ZNF33B DESI2 PRKAA1 UBE2D3 RBBP9 ZNF184 BZW1 PWWP2A TRUB1 IPO8 RASA1 ZYG11B VAPA SRSF10 PPP6R3 ARMC1 CLOCK MIS12 SF3B1 ZNF518B MRPL42 DCAF17

Transcription factor: THAP12 (THAP domain containing 12)
